adult olfactory receptor neuron Or85d
Drosophila melanogaster, Alliance of Genome Resources curated wild-type expression

Adult olfactory receptor neuron (ORN) that expresses Or85d (Benton et al., 2025). Its dendrite transduces signals from maxillary palp basiconic sensillum pb3 and it responds to 2-phenethyl acetate and phenethyl propionate (Benton et al., 2025). It innervates antennal lobe glomerulus VA4, bilaterally (Benton et al., 2025). It expresses sNPF (Carlsson et al., 2010). It develops from an Nba precursor (Benton et al., 2025). There are approximately 15-20 of these cells on each side (Grabe et al., 2016; Benton et al., 2025).

Identifier: FBbt:00067051
Synonyms: adult ORN Or85d; odorant receptor neuron Or85d; ORN (Or85d); ORN pb3B; ORN_VA4
Parent terms: is a adult antennal olfactory receptor neuron; is a maxillary palp olfactory receptor neuron; is a sNPF neuron; is a bilateral antennal lobe receptor neuron; is a adult neurosecretory neuron; is a adult peptidergic neuron

Genes expressed here (2):
- pdm3 (pou domain motif 3): (adult stage, immunohistochemistry) PMID:18614681
- Or85d (Odorant receptor 85d): (adult stage, RNA in situ) PMID:16139208; (adult stage, in situ reporter); 1 more
